kinetochore assembly
Aspergillus nidulans FGSC A4, Gene Ontology annotations

The aggregation, arrangement and bonding together of a set of components to form the kinetochore, a multisubunit complex that is located at the centromeric region of DNA and provides an attachment point for the spindle microtubules.

Identifier: GO:0051382
Parent terms: is a kinetochore organization; is a protein-containing complex assembly; is a membraneless organelle assembly
Child terms with annotated genes: CENP-A containing chromatin assembly (5)
Aspect: biological process
Evidence codes: IBA biological aspect of ancestor; IEA electronic annotation

Genes annotated directly (1):
- ANIA_05115 (Cupin domain protein): involved in, IBA; IEA

Genes annotated directly: involved in, IBA (4):
ANIA_06554, hhtA, ANIA_10643, ANIA_00960

Genes annotated directly: involved in, IEA (5):
- ANIA_00957 (uncharacterized protein)
- ANIA_02088 (uncharacterized protein)
- ANIA_02886 (protein katA)
- ANIA_04835 (uncharacterized protein)
- skpA (SCF ubiquitin ligase subunit skpA)

Further genes annotated to more specific terms (5):
ANIA_04360, ANIA_05911, ANIA_06600, ANIA_06828, ANIA_07440
